protein expression increased WBPhenotype:0000119
Caenorhabditis elegans, WormEnrichr library RNAi Phenotypes WormBase 2018

Set type: genes associated with a phenotype

Genes (28):
- chn-1 (E3 ubiquitin-protein ligase CHIP)
- ncbp-1 (Nuclear cap-binding protein subunit 1)
- cye-1 (G1/S-specific cyclin-E)
- daf-2 (Insulin-like receptor subunit beta;Protein kinase domain-containing protein;receptor protein-tyrosine kinase)
- gspd-1 (Glucose-6-phosphate 1-dehydrogenase)
- ubql-1 (Ubiquilin)
- vhl-1 (von Hippel-Lindau tumor suppressor homolog)
- spg-7 (AFG3-like protein spg-7)
- cox-5B (COX5B-domain-containing protein)
- lonp-1 (Lon protease homolog, mitochondrial)
- daf-16 (Forkhead box protein O)
- ubxn-4 (UBX domain-containing protein 4)
- plx-1 (Sema domain-containing protein)
- cdc-48.2 (Transitional endoplasmic reticulum ATPase homolog 2)
- rike-1 (RING-type domain-containing protein)
- rbx-1 (RING-box protein 1)
- cul-3 (Cullin family profile domain-containing protein;Cullin neddylation domain-containing protein;Cullin-3)
- cacn-1 (Splicing factor Cactin)
- unc-37 (Transcription factor unc-37)
- axl-1 (Axin-like protein 1)
- gld-1 (Female germline-specific tumor suppressor gld-1)
- cdc-48.3 (ATPase family protein 2 homolog)
- cdc-48.1 (Transitional endoplasmic reticulum ATPase homolog 1)
- ncbp-2 (Nuclear cap-binding protein subunit 2)
- rpn-10 (26S proteasome non-ATPase regulatory subunit 4)
- arx-1 (Actin-related protein 3)
- xpo-1 (Exportin-1 C-terminal domain-containing protein;Importin N-terminal domain-containing protein)
- pry-1 (Axin-like protein pry-1)
